Organism: Mus musculus
Source: TransmiR v3, ChIP-seq

Level 1: binding at a predicted promoter (2):
mmu-mir-101c, mmu-mir-6236

Transcription factor: Gsk3b (glycogen synthase kinase 3 beta)
